Pathway Commons Protein-Protein Interactions
Organism: Homo sapiens
Source: Harmonizome
Protein-protein interactions from low-throughput or high-throughput studies aggregated by Pathway Commons from the following databases: Reactome, NCI Pathways, PhosphoSite, HumanCyc, HPRD, PANTHER, DIP, BioGRID, IntAct, BIND, Transfac, MiRTarBase, Drugbank, Recon X, Comparative Toxicogenomics Database, and KEGG

## GLRA3
glycine receptor, alpha 3. This gene encodes a member of the ligand-gated ion channel protein family. The encoded protein is a member of the glycine receptor subfamily. Alternative splicing results in multiple transcript variants. [provided by RefSeq, Nov 2013] (NCBI Entrez Gene Database, 8001)
Genes: E2F1, MAX, MYC

## DNAJC14
DnaJ (Hsp40) homolog, subfamily C, member 14.  (NCBI Entrez Gene Database, 85406)
Genes: AGTR1, DDX39B, DRD1, ELAVL1, HNF4A, LYST

## MORN5
MORN repeat containing 5.  (NCBI Entrez Gene Database, 254956)
Genes: NRF1

## C6orf15
chromosome 6 open reading frame 15.  (NCBI Entrez Gene Database, 29113)
Genes: ST8SIA2, SV2B, SYT1

## SALL4
spalt-like transcription factor 4. The protein encoded by this gene may be a zinc finger transcription factor. Defects in this gene are a cause of Duane-radial ray syndrome (DRRS). [provided by RefSeq, Jul 2008] (NCBI Entrez Gene Database, 57167)
Genes: ELAVL1, NANOG, POU5F1, SUMO1, SUMO2, UBC

## NOTUM
notum pectinacetylesterase homolog (Drosophila).  (NCBI Entrez Gene Database, 147111)
Genes: DHH, GPC5, IHH, SHH

## ETV2
ets variant 2.  (NCBI Entrez Gene Database, 2116)
Genes: KDM3A, UBC

## FEZF2
FEZ family zinc finger 2.  (NCBI Entrez Gene Database, 55079)
Genes: HDAC1, HNF4A

## PRDM12
PR domain containing 12.  (NCBI Entrez Gene Database, 59335)
Genes: EPB41L2, SPTAN1, SPTBN1

## NMBR
neuromedin B receptor. Neuromedin B receptor binds neuromedin B, a potent mitogen and growth factor for normal and neoplastic lung and for gastrointestinal epithelial tissue. [provided by RefSeq, Jul 2008] (NCBI Entrez Gene Database, 4829)
Genes: NMB

## SAYSD1
SAYSVFN motif domain containing 1.  (NCBI Entrez Gene Database, 55776)
Genes: ELAVL1, NRF1, UBE2DNL

## PSD2
pleckstrin and Sec7 domain containing 2.  (NCBI Entrez Gene Database, 84249)
Genes: PMS1, PMS2

## NAB1
NGFI-A binding protein 1 (EGR1 binding protein 1).  (NCBI Entrez Gene Database, 4664)
Genes: CHD4, EGR1, ELAVL1, POU2AF1, SUMO2

## STATH
statherin.  (NCBI Entrez Gene Database, 6779)
Genes: GET3, MUC5B, MUC7, OVGP1, OPRPN

## PHF11
PHD finger protein 11.  (NCBI Entrez Gene Database, 51131)
Genes: AGPAT2, CSNK2B, MCPH1, NAA38, PIAS4

## SPARCL1
SPARC-like 1 (hevin).  (NCBI Entrez Gene Database, 8404)
Genes: CBFB, DISC1, EGFR, SKIL, TNF, UBC

## SCRN3
secernin 3.  (NCBI Entrez Gene Database, 79634)
Genes: EPS8, UBC

## TMEM208
transmembrane protein 208.  (NCBI Entrez Gene Database, 29100)
Genes: HNF4A, UBC

## PSKH1
protein serine kinase H1.  (NCBI Entrez Gene Database, 5681)
Genes: CDC6, HSP90AA1, HSP90AB1, RDH13, SNTA1

## FOXF2
forkhead box F2. FOXF2 encodes forkhead box F2, one of many human homologues of the Drosophila melanogaster transcription factor forkhead. FOXF2 is expressed in lung and placenta, and has been shown to transcriptionally activate several lung-specific genes. [provided by RefSeq, Jul 2008] (NCBI Entrez Gene Database, 2295)
Genes: ABL1, FYN, GTF2B, TBP

## SETD4
SET domain containing 4.  (NCBI Entrez Gene Database, 54093)
Genes: HNF4A, NRF1, UBC

## ZFP42
ZFP42 zinc finger protein.  (NCBI Entrez Gene Database, 132625)
Genes: EED, RING1, RNF2, RYBP, UBC, YAF2

## MORN2
MORN repeat containing 2.  (NCBI Entrez Gene Database, 729967)
Genes: MPP3

## TFEB
transcription factor EB.  (NCBI Entrez Gene Database, 7942)
Genes: MITF, SRPK1, TFE3, TFEC, YWHAQ

## SETD6
SET domain containing 6.  (NCBI Entrez Gene Database, 79918)
Genes: ATXN1, EHMT1, RELA, UBC

## ZNF354C
zinc finger protein 354C.  (NCBI Entrez Gene Database, 30832)
Genes: UBC

## RAB39B
RAB39B, member RAS oncogene family. This gene encodes a member of the Rab family of proteins. Rab proteins are small GTPases that are involved in vesicular trafficking. Mutations in this gene are associated with X-linked mental retardation. [provided by RefSeq, Aug 2013] (NCBI Entrez Gene Database, 116442)
Genes: RAB3GAP1, SGSM3, UBC, ZDHHC17

## LRIG3
leucine-rich repeats and immunoglobulin-like domains 3.  (NCBI Entrez Gene Database, 121227)
Genes: ABI2, BRK1, CAND1, CYFIP1, NCKAP1, WASF1

## SEC22A
SEC22 vesicle trafficking protein homolog A (S. cerevisiae). The protein encoded by this gene belongs to the member of the SEC22 family of vesicle trafficking proteins. This protein has similarity to rat SEC22 and may act in the early stages of the secretory pathway. [provided by RefSeq, Nov 2008] (NCBI Entrez Gene Database, 26984)
Genes: DTX2, STX5, USO1

## NKX3-2
NK3 homeobox 2. This gene encodes a member of the NK family of homeobox-containing proteins. The encoded protein may play a role in skeletal development. [provided by RefSeq, Jul 2008] (NCBI Entrez Gene Database, 579)
Genes: HDAC1, RBBP4, RBBP7, SIN3A, SMAD1, SMAD4

